retinal rod cell development
Homo sapiens, Gene Ontology annotations

Development of a rod cell, one of the sensory cells in the eye that reacts to the presence of light. Rod cells contain the photopigment rhodopsin or porphyropsin and are responsible for vision in dim light.

Identifier: GO:0046548
Parent terms: is a eye photoreceptor cell development; part of retinal rod cell differentiation
Aspect: biological process
Evidence codes: IBA biological aspect of ancestor; IEA electronic annotation; ISS sequence or structural similarity

Genes annotated directly (6):
- BBS4 (Bardet-Biedl syndrome 4): involved in, ISS
- NRL (neural retina leucine zipper): involved in, IBA
- RORB (RAR related orphan receptor B): involved in, ISS; IEA
- RP1 (RP1 axonemal microtubule associated): involved in, ISS; IEA
- SAMD11 (sterile alpha motif domain containing 11): involved in, ISS
- SAMD7 (sterile alpha motif domain containing 7): involved in, ISS; IEA
